Organism: Homo sapiens
Source: Gene Ontology annotations
Aspect: molecular function
Evidence codes: EXP inferred from experiment; IEA electronic annotation

Genes annotated directly (3):
- CES1 (carboxylesterase 1): enables, EXP PMID:18762277; EXP PMID:9169443; IEA
- CES2 (carboxylesterase 2): enables, EXP PMID:9169443; IEA
- ESD (esterase D): enables, IEA

GO term: methylumbelliferyl-acetate deacetylase activity
Catalysis of the reaction: 4-methylumbelliferyl acetate + H2O = 4-methylumbelliferone + acetate + H+.
Identifier: GO:0047374
Parent terms: is a deacetylase activity; is a carboxylic ester hydrolase activity
